Smarca4 (SWI/SNF related, matrix associated, actin dependent regulator of chromatin, subfamily a, member 4)
Mus musculus, RegNetwork

Targets (105):
Smarcd3, Top2b, Tert, Actl6b, Myocd, Ctnnb1, H3f3a, Smarcb1, Runx1, Stat6, Cdh1, Brd9, Kdm6a, Hnrnpu, Trp53, Kdm6b, Cd4, Nkx2-5, Bcl7a, Neurod1, Rb1, Baz1b, Arid2, Kdm4a, H3c10,
H3c7, Safb, Actl6a, Pou5f1, Klf1, Atf3, Smarcc1, Tcf3, Srf, Cdkn2a, Hdac3, Nkx2-1, Add1, Smarcc2, Bicra, Foxp3, Myc, Six1, Tbx20, Sfpq, Prmt5, Nf1, Cd44, Creb1, Cdx2,
Numa1, Srrm2, Hdac1, Tbp, Nsd2, Chd7, Ss18l1, Dpf2, Esrrb, Smarce1, Nr1h4, Smarcd1, Gata4, H3c8, Hdac2, Mmp2, Brd7, Rps6ka5, E2f1, Cul4a, Mybbp1a, Myog, Tfcp2l1, Yy1, Fos,
Klf4, Myod1, Polr2a, Gata1, Smarca2, Nr0b2, Smarca4, Pbrm1, Mmp9, Actg1, Ikzf1, Nono, Nanog, Ets2, Mitf, Kdm4c, Arid1a, Phf10, Sall4, H3c11, Kdm4b, Arid1b, Eya1, Tbx5, Mysm1,
Tbx21, Chaf1a, Ddx5, Smarcd2, L3mbtl2
